PMC3499881 F1
Homo sapiens, Enrichr library PFOCR Pathways 2023

Study: PMC3499881
Set type: genes read from a pathway figure of a published paper
Resource: https://pfocr.wikipathways.org/

Genes (11):
- AMD1 (adenosylmethionine decarboxylase 1)
- AMD1P2 (adenosylmethionine decarboxylase 1 pseudogene 2)
- ODC1 (ornithine decarboxylase 1)
- PAOX (polyamine oxidase)
- SAT1 (spermidine/spermine N1-acetyltransferase 1)
- SLC22A16 (solute carrier family 22 member 16)
- SLC3A2 (solute carrier family 3 member 2)
- SMOX (spermine oxidase)
- SMS (spermine synthase)
- SMS-PS
- SRM (spermidine synthase)
